Organism: Homo sapiens
Source: GenCC gene-disease validity submissions

Genes (1):
- GATA2 (GATA binding protein 2): definitive (autosomal dominant, ClinGen) PMID:8078582 PMID:12065417; strong (autosomal dominant, PanelApp Australia) PMID:21242295 PMID:21670465

Disease: GATA2 deficiency with susceptibility to MDS/AML
Identifier: MONDO:0042982
